GO term: interleukin-6 receptor complex
Species: Macaca mulatta
Database: Gene Ontology annotations
Description: A hexameric protein complex consisting of two molecules each of interleukin-6, interleukin-6 receptor alpha chain, and gp-130.
Identifier: GO:0005896
Synonyms: IL-6 receptor complex
Parent terms: is a plasma membrane signaling receptor complex
Aspect: cellular component
Evidence codes: IBA biological aspect of ancestor; IEA electronic annotation

Genes annotated directly (3):
- IL6 (interleukin 6): part of, IEA
- IL6R (interleukin 6 receptor): part of, IBA; IEA
- IL6ST (interleukin 6 cytokine family signal transducer): part of, IEA
